Organism: Homo sapiens
Source: ChEA3 tissue library, retina
Content: genes co-expressed with the factor in samples of this tissue

Co-expressed genes (300):
HELQ, TGS1, ANKRD13C, RPS6KC1, APPL1, USP1, ZNF148, PPIL4, KLHL20, SMU1, IFT74, LMBRD2, PEX3, CEP70, RBM27, MIER3, TNPO1, BRAP, PPP4R2, ZUP1, CRY1, PMS2P3, ZFR, TASOR, RAD17,
ZBTB6, DENND4C, UFL1, AFF4, ZCCHC7, DIP2B, KRIT1, TMF1, BLZF1, SETX, ZNF143, FGFR1OP2, PIK3R4, BBX, FBXO30, PKN2, HCFC2, IBTK, ZBTB44, TYW1, NAA35, MIER1, PTAR1, KRR1, SENP6,
ZNF518B, ZNF484, BAG4, CWC22, SEC22C, PRPF18, PHF3, ZNF644, ZNF12, BIVM-ERCC5, TRAPPC13, AGGF1, PTK2, TSLIG2, AC026348.1, ARHGAP12, RANBP6, RNGTT, AZIN1, CUL5, RAB28, CAPN7, CAND1, C1QTNF3-AMACR, TBCEL,
BTAF1, NUCKS1, ALG10, DCLRE1A, RB1CC1, TENT2, ATR, MAN1A2, AFTPH, POT1, STXBP3, CASP8AP2, ZMYM4, RNF34, RBBP5, NEK4, IPMK, PRIMPOL, ANKIB1, CLDN12, PDCL, BBS10, ARL5A, MFSD8, MAP3K4,
COP1, SP4, DCUN1D1, MICU3, PAIP1, FYTTD1, PIK3CA, PGGT1B, CEBPZ, PPIG, CDK13, CEP44, CDKN2AIP, R3HCC1L, USP45, TCEA1, LIN7C, ATP2B1, TNKS2, ZNF214, METTL14, AC125232.1, RP11-313P13.4, FIP1L1, SRBD1,
IPO11, DDX6, FBXL3, CTNNB1, DNAJB14, NR1D2, ZZZ3, LZIC, KDM5A, MTDH, RNF19A, MINDY3, ARMC2, TBC1D12, PARD3, MSH3, RLF, LARP1B, ERBIN, NT5C3A, RP11-213G2.3, NFXL1, CCNT1, STAM2, FAM185BP,
MFN1, XRCC5, GAPVD1, ETNK1, C6orf62, HSPA14, PCF11, GNPDA2, RO60, STAG1, SLC25A46, C2orf69, SP3, RSBN1, CDC40, TBL1XR1, NUP54, ZDHHC13, PARG, SUDS3, TTC33, FBXW11, ERCC6L2, ZNF654, KBTBD3,
RAB33B, CEP295, KLHL27, REV1, FAM185A, KANSL2, RSBN1L, RAB11FIP2, XRN1, CARNMT1, GKAP1, BCLAF1, FAM114A2, PIKFYVE, SMARCA5, RP11-111H13.1, UBE2W, TTC32, SCAF8, BARD1, FBXL5, SLC71A1, CCDC126, GFM1, ILKAP,
THAP9, KLHL24, BAZ1B, SDE2, KPNA1, ZMYM5, OXNAD1, CEP290, PRKD3, TRPC1, DYNC2H1, TMEM161B, MED7, ARID4B, ZNF876P, ZBTB11, ZNF25, B3GLCT, ARFIP1, SLU7, UIMC1, NAB1, RANBP2, MED23, ZFP37,
ZNF510, RP11-80H18.3, ZNF658B, PDHX, CWF19L2, USPL1, ZNF518A, ELOA, BMS1P7, TFAM, SASS6, SBDSP1, ZNF197, ANKRD26, MRPL50, MRPS31P4, NUFIP1, C2orf42, BLTP3B, PPP4R3B, DMXL1, SFMBT1, SMAD5, KLHDC1, LANCL1,
PLEKHF2, RC3H2, ZMYM1, SLF2, ZBED8L, PPP1R15B, PEX13, ESCO1, CEP350, EXOC5, ANKRD49, SREK1IP1, SEPTIN7, PPP1R8, ZMYND11, ATP11B, U2SURP, ZNF800, TBC1D19, CNOT7, ZNF281, PCM1, MAP4K3, TRIM35, JMY,
PMS1, AKT3, PTPN4, ZNF394, TRMT61B, ABHD17B, TBCCD1, ETAA1, BIRC2, HNRNPLL, RBBP4, ZRANB1, PGM3, PNPLA8, MPHOSPH9, WDR53, ADAR, BIRC6, TIPRL, RYK, CDADC1, MON2, RP4-777O23.3, CLEC4A, TXNDC16

Transcription factor: TOPORS (TOP1 binding arginine/serine rich protein, E3 ubiquitin ligase)
